Set: refsum disease
Species: Homo sapiens
Database: Enrichr library OMIM Expanded
Set type: genes associated with a disease
Resource: http://www.omim.org/downloads

Genes (83):
ADCY1 ADCY2 ADCY5 ADORA2A ADRB2 AHR AIP AKAP13 APC ARHGEF4 ARNT AXIN2 BUB1 CAV1 CAV3 CCND1 CDK1 CDX2 CEBPA CGA CREB1 CREBBP CRHR1 CSNK2A1 CSNK2A2
CTBP1 CTNNB1 CXCR2 DRD1 DRD2 EGFR EP300 FOS FUS GIPC1 GNAI2 GNAQ GNAS GTF2B HDAC2 HMGA2 HNF1A HNF1B HNF4A HSP90AA1 IGF1R IQGAP1 JAK1 JAK2 KPNA2
LHB LHCGR MEN1 NCOR2 NFKB1 NHERF1 NR2F1 OPRD1 PEX2 PEX26 PEX7 PHYH PIK3R1 PLAG1 POU2F1 PPARA PPP2CA PRKACA PTGIR PTK2 PTPN13 PTPRK PTPRU RDPA RELA
RGS18 SMAD1 STAT3 TFAP2A THRA TSHB TSHR VIPR1
